Organism: Homo sapiens
Source: miEAA, miRBase Seed family mature

microRNAs (2):
- hsa-miR-365a-3p
- hsa-miR-365b-3p

microRNA set: AAUGCCC
